# EHD2

Organism: Homo sapiens
Source: Harmonizome dataset Pathway Commons Protein-Protein Interactions
Set type: interacting protein
Association: protein-protein associations from low-throughput or high-throughput protein-protein interaction data
Measurement: association by data aggregation

EH-domain containing 2. This gene encodes a member of the EH domain-containing protein family. These proteins are characterized by a C-terminal EF-hand domain, a nucleotide-binding consensus site at the N terminus and a bipartite nuclear localization signal. The encoded protein interacts with the actin cytoskeleton through an N-terminal domain and also binds to an EH domain-binding protein through the C-terminal EH domain. This interaction appears to connect clathrin-dependent endocytosis to actin, suggesting that this gene product participates in the endocytic pathway. [provided by RefSeq, Jul 2008] (NCBI Entrez Gene Database, 30846)

Genes (19):
- EHBP1 (EH domain binding protein 1)
- UBC (ubiquitin C)
- SPATA24 (spermatogenesis associated 24)
- SLC2A4 (solute carrier family 2 member 4)
- AP1M2 (adaptor related protein complex 1 subunit mu 2)
- AP1M1 (adaptor related protein complex 1 subunit mu 1)
- DDX56 (DEAD-box helicase 56)
- PICALM (phosphatidylinositol binding clathrin assembly protein)
- RBSN (rabenosyn, RAB effector)
- TBC1D23 (TBC1 domain family member 23)
- DHX16 (DEAH-box helicase 16)
- EPN1 (epsin 1)
- BPGM (bisphosphoglycerate mutase)
- EPN3 (epsin 3)
- TAGLN2 (transgelin 2)
- ACTR2 (actin related protein 2)
- PICK1 (protein interacting with PRKCA 1)
- AP2M1 (adaptor related protein complex 2 subunit mu 1)
- ACTR3 (actin related protein 3)

Link: http://www.ncbi.nlm.nih.gov/gene/30846
